alpha-CP1
Homo sapiens, Harmonizome dataset MotifMap Predicted Transcription Factor Targets

Set type: transcription factor
Association: target gene-transcription factor associations predicted using known transcription factor binding site motifs
Measurement: association by computational motif search

Genes (404):
LRRC8D, ADGRB3, LAMB2, GORAB, TMEM87A, CTH, HSD17B12, SYNM, NIPBL, C16orf82, CDC6, L3MBTL2, UBE2C, RAD54L, RNF133, SQLE, RNF214, RGS9, MEIS1-AS3, PPM1B, HMX3, TULP3, NUDT16, FNDC5, ATXN2L,
LRATD1, FKBP11, CACNG5, MTFR1, MAEL, PPM1A, DACH2, NR5A2, ARHGAP23, AKAP8L, GPHRB, WDR25, PSMA5, MCM3AP-AS1, METTL15, MRPL4, ZBTB26, FAM133A, CAVIN1, ZNF687, CKS2, TNRC6B, HSCB, ABCA7, ZMYM2,
ELAVL4, RUVBL2, CRKL, KCNJ3, UBTD1, ZCCHC2, PTPN13, PCNT, MEIS1, ZFP3, CNTN2, SMIM45, TLE4, MGA, TYW1, DDX19B, TRIB1, LOC389895, GPR180, NDUFA6-DT, HTR2C, IQCJ-SCHIP1, ZSCAN2, OSBPL9, FAM180A,
SP9, EHBP1, COQ8A, CENPI, USP16, H3C13, POU3F3, JARID2, PTPRA, PSMA3, SDHAF1, COL3A1, PRKAR1A, SESN2, FBXL9P, PHF21B, FLI1, ANK2, POLR3GL, CNOT3, SYNE1, UPB1, DMPK, EPB41L1, ZNF362,
CFP, HOGA1, MACROD2, MIR124-1, TMSB10, MID1IP1, HDAC1, LMNA, MBD5, SLC25A25, PCF11, FICD, KMT5C, CCNB2, HIF1A, SETD5, ID1, FAS, HOXC9, PTMA, GPR65, CDH6, ZFP91-CNTF, MROH7, CHN2,
LINC02913, PCNA-AS1, FAM117B, VMA21, DLG1-AS1, CLTA, KDM4A, CEP57, EDEM1, EMC2, KLHL4, TTLL9, SHBG, POLA1, CPS1, PPP1R7, WBP1, EHF, LINC00642, ATP5MC1, TAF15, DEXI, BEST1, SLC22A6, HOXD-AS2,
DLX2, MLEC, LRRC14, GFM1, ADGRG6, TCN1, TENM4, PHF21A, ACBD4, RBM4, PCYOX1L, TUBB4B, PNRC1, PRR12, RNU6ATAC, CSNK1G3, CTF1, MIR4646, TMX2, TPCN2, PNN, CA11, PRKD2, RBM3, MAPRE1,
OLMALINC, HELB, GRIA3, PAX6-AS1, SLC16A13, C12orf57, GTPBP1, LEF1-AS1, ABAT, FAR1, HOXD10, TMEM45A, SMARCAD1, TMEM94, CCNK, AGFG2, ZNF436-AS1, DCAF7, C1orf105, ZC3H14, CYTH2, ATF7IP, METTL13, NUP93, SNX11,
MIR301B, PGC, MANF, TIMM17A, FDPS, FAM221B, NDUFB3, B2M, ATF7IP2, IP6K1, HES1, USP21, PPP2R5D, HARS1, PPP1R3F, TRNP1, SHISA6, ATP1B4, KCNK17, IFI27L1, CSAD, HBA1, ZNF827, SLC25A4, TSPAN13,
MIR3175, SFR1, HMG20A, CDH1, PCDHB1, FEZ1, MTHFD1, ZFP91, TEAD2, TP63, TANC1, AP2M1, MIR939, NAT8B, GTF3C5, RNF31, NIPAL1, TXNIP, ACTL6A, SP2, TBC1D7, HSPA2, NUDT16L2P, NEK7, DNAJB11,
USP42, CDCA2, PPP1R9A, EBAG9, MCCC2, RCN1, DNAJB12, GDNF-AS1, DGKZ, NFKB2, SMAD6, PNRC2, SCOC, KRTAP1-5, TOM1, TMX2-CTNND1, CNGA4, VBP1, RBFOX3, ZNF397, DDX50, CCDC60, HIC1, UNG, H2BC5,
KAT6B, MBTD1, REC8, IQCJ, WNT8B, LRRC9, MYBL1, LPL, TM7SF2, NET1, ADAMTSL1, MAP3K13, EWSR1, ESRRB, BAHD1, FGFR2, SPNS2, TBX19, CSE1L, MAZ, DDX4, MIR639, DOLPP1, FKBPL, ATOSB,
LRRC45, SLC16A11, MIR148A, FANCG, NRGN, MAP2K1, AIMP2, NUBP2, STRA8, RAB11B, THSD7B, MYRF, SOX5, NFYC, TGFB1I1, FER1L4, APEX2, PRMT5, TOMM40, KLHL29, RAB39A, SGO2, PRPF38B, SRRM1, ELF3,
H2BC1, PMFBP1, DBI, MIR675, H2AC2P, ZDHHC5, RASSF1, EAF2, LRRC17, VIPR1, SLC4A4, GALK1, STAMBP, PRKCSH, OLIG1, TDO2, ARID4A, CCP110, EPHB4, CITED4, UNC5CL, TUG1, MIS12, PAK3, ANKRD49,
PPP2R1A, BEND4, SYNGR4, CAND1, SANBR, PAK2, MIR10A, PCP4, BRD2, LOC256880, KLF7, PRR14L, CABIN1, NANOS1, THG1L, CLDN17, AP3M2, MIR1179, GGNBP2, AMD1, HCP5, CHP1, LARP1, DLG3, CELF2,
PDXP, PCBP4, PI4K2A, ZBTB10, NFE2L1, NAA11, FER, RBFOX1, ARHGEF39, ETAA1, WDR19, MPND, RPUSD2, ECE2, LCLAT1, MIR3917, SLC4A8, SERTAD4BP, RAD9B, SOX4, EMSY, RBM15, HNRNPAB, TRAF7, DCP2,
SLC2A8, KCNK2, LETM2, MYOCD
